Organism: Homo sapiens
Source: miEAA, miRPathDB GO Biological process mature

microRNAs (2):
hsa-miR-19a-3p, hsa-miR-19b-3p

microRNA set: endocytic recycling
